TG(18:1(9Z)/20:4(8Z,11Z,14Z,17Z)/18:4(6Z,9Z,12Z,15Z))
Homo sapiens, Harmonizome dataset HMDB Metabolites of Enzymes

Link: http://www.hmdb.ca/metabolites/HMDB50215
Set type: metabolite
Association: protein-metabolite associations by manual literature curation
Measurement: association by literature curation

Genes (34):
LPL, PNLIP, CEL, PNLIPRP1, MTTP, APOA4, LIPG, PLB1, PNPLA3, LIPC, DGAT2, MOGAT3, LIPF, P4HB, SLC27A1, MGLL, CPT1A, APOA1, APOA5, PNPLA4, MOGAT1, LIPA, PNLIPRP2, CPT1B, CD36,
LIPE, APOC3, APOE, CPT2, CETP, CES1, MOGAT2, DGAT1, APOB
